Retinal pigment epithelium, Retina
Mus musculus, CellMarker 2.0

Papers: Clarin-1 expression in adult mouse and human retina highlights a role of Müller glia in Usher syndrome. The Journal of pathology 2019 (PMID 31625146)
Tissue: Retina
Condition: normal

Marker genes (2):
- Lrat (lecithin-retinol acyltransferase (phosphatidylcholine-retinol-O-acyltransferase)): experiment (PMID 31625146)
- Rpe65 (retinal pigment epithelium 65): experiment (PMID 31625146)
